Regulator: SMARCA1 (SNF2 related chromatin remodeling ATPase 1)
Species: Homo sapiens
Database: RegNetwork

Targets (4):
H3-3A BAZ1B CD44 CDKN2A
